Organism: Mus musculus (genes given as human orthologs)
Source: Harmonizome dataset ENCODE Histone Modification Site Profiles (part 2 of 3)
Set type: histone modification site profile
Association: gene-histone modification site profile associations by modification of histone near gene in cell line
Measurement: histone DNA-binding by ChIP-seq

Genes, continued:
SEPTIN6 CD151 ATRX NET1 ACP6 FCHSD2 FXR1 RAB11FIP5 RBFOX2 EFCAB14 MEAF6 EFL1 HIGD2A VPS13A HSPA4L SLC35G1 SFMBT2 MRFAP1 RHNO1 SNORD99 C1QTNF6 PCDH9 ATP6V1H MYOD1 SCRN1
MACROD1 LIM2 LOC730159 WFDC9 DDX46 RAD23B NOTUM KRTAP5-1 SMARCAL1 COA7 ERGIC1 GPR52 PGAM5 NOPCHAP1 DNAJB6 CDC23 ARNT BAG4 RALA CUL2 ALDH1A1 WARS1 PAFAH1B1 HID1 HSDL1
FGF11 BBS10 STAU1 HBP1 DNAI4 SMARCA4 MYL2 RPF1 LRRC14 SKAP2 TCAIM ACADM ZNF471 TIGD2 IFT22 SLC25A32 MYBPC3 RBIS CAMSAP2 SNX4 INHBE EFHC1 CD200R1L MXD3 CFAP300
CXCL17 SUPT7L INPP5F OR2B11 CSNK1G1 GAB3 SLC43A1 FGF18 TRIM6 NIPAL1 COMMD9 ALOX12B TMEM220 WDR90 PEX2 PDPR TMEM151A C6orf141 SDC3 MEIS3 MMP24 CCDC13 NPC2 PPARGC1A MIR15B
ZNF275 IER3 RAPGEF1 CMA1 RHCG PHF8 TGM2 WNT2B WIF1 SOX6 CCN4 ZSWIM2 MAPK1IP1L KRT10 PRKRIP1 UTP6 TDG TMEM86A CCDC17 TRAPPC14 PRDX3 CTDSP2 RIPK1 MIR16-2 YEATS2
PSMA1 DNASE2B TMED4 CKS2 EMD EFS IGF2R DOP1B UBE2O TMEM94 MIR718 LOC100132146 STAT2 C4A IL31 OLFML3 MOCS3 LNPK IFFO1 TBC1D20 ASGR2 FN1 CCDC137 ZNF408 PSME4
SCGB3A1 ACTR8 NCF4 CEBPZ CCAR2 INSRR PRSS56 NSF DVL3 EPX MOB2 RTTN RNF11 DPY30 TADA2A CRYL1 FBXW5 ADHFE1 RNF4 HAL ESD PPFIBP1 ANKMY2 KIF1C TGS1
PCGF3 ENTPD5 CIP2A PDZK1 SH3KBP1 ARL3 CREG2 ARL2BP ZNF786 MTG1 FLNB TMEM62 EFR3A DMTF1 DNAJB11 NICN1 SNORA16A PDIA4 SPC25 ARL10 KIF24 FCGR1A ACYP1 TMEM128 SACK1G
CPT2 FLYWCH1 MARCKSL1 UTP25 G6PD FCER1G MIR194-1 TPM3 XRCC5 ENDOV NOL10 DHX35 MPI ACADVL MIR192 GTPBP3 TNIP3 ZDHHC2 FUT1 WASHC4 NABP1 NDUFAF6 MPP7 NMRK2 SGCG
CDK5 TMEM184B CCNI UBTF NHLRC1 POLR3H IQCB1 WRN RHOA SLX4 UTP23 MEIOB CDC42BPA CASP7 STIP1 SLC66A1 TRAF5 EFTUD2 DDX21 CROCC MRPS30 MT3 PAXIP1 ME1 SLX1B
CCDC150 CD160 PYGO2 OR10G2 ZNF208 TCOF1 NUS1 LINGO3 MIR194-2 CLNS1A PPP3CB CCND2 MGP SNRPC MMP14 RARS1 PDE11A MSH2 TARBP2 UNC5CL TMEM126B SPRTN C17orf107 KDELR3 ITGA11
TMEM123 CLK2 ETFB ATPAF1 ETS2 TARS3 SPNS1 KCNIP2 DHX16 C16orf89 PCBP2 NUDT5 NME5 LUC7L GGPS1 SPATA1 KLHDC2 CADM4 MIOX CAPN6 NOP58 MDN1 TUBB2B ADAM21 USH1G
TP53RK NR1D1 RRM2B SSR3 STX18 SPATA7 TMEM167A MIR760 FNTA NCDN OSCAR RNF8 ASPHD1 MARCHF8 POU2F3 ANKRD63 ARSA FABP1 GRIK5 ADTRP EEF2 TM4SF20 C2orf72 TSPYL4 RPL5
HNRNPR RALGDS MRPS33 PDCD2 OR13J1 MRPS11 AP2B1 PPID IL33R SNURF CA12 MFAP2 MIR1224 SNORD47 OR52A1 APOOL KCNH4 FBXL17 SUMO2 ECE2 OR5AU1 FAAP20 TMEM192 TTF2 UBE2E3
IL2 HPS1 TWF1 ZPBP2 FES LRCH3 OLFML2A HR HABP4 POLE2 ZRANB2 SYCN XRN2 PDCD5 GPHN RABL3 HCFC2 BAX TRMT112 CCDC91 SMAD4 PRSS36 TMEM33 IKZF1 TRA2B
GGT5 EDDM3B POU2F1 MBTD1 PSMD12 CCNYL1 LTA4H CEP135 MELK CDC25B IFT81 TMEM168 GPX3 DIP2C SLC35E4 SHISA7 C8orf48 MSH4 XKR5 OAZ3 UBFD1 TSR1 OSBPL11 NTAN1 ATG7
OTUD3 TTC7A MTBP RABL2A MTR TMEM14A MED19 ZFP82 MC5R IFI44L CD302 VPS36 RPA2 IL17RC PRPS2 TMEM35A CDS2 TMEM41B MRAP MIR30A H1-6 STMN4 NSMCE3 TPRG1L TUBB1
PNRC1 SNORA44 RITA1 SLC5A3 NECAB1 SPEG OR6B2 CCNA2 PLVAP NUP210L HHIP ZNF322 IMMP1L WDR54 PACSIN3 TRIM9 GDF6 LZTS3 MARCHF2 PPARA HAUS3 MIXL1 NVL HPS5 CPT1B
DPAGT1 TRAPPC5 TAB1 RUNX3 CCDC89 RAP1GDS1 UPF3A CNBD2 SCN4A DNAJC11 BIRC6 VEGFA MGMT TAF15 NANOG RALGPS1 MATCAP1 RBP2 ZNF248 NDUFB3 CIDEC SSR1 CNTF POGLUT1 SYNCRIP
RLBP1 UGDH PLEKHM1 COPG2 RAPGEFL1 TERC RAD51D SUPT3H SMIM11 SDHAF4 RAB3IP FAM151B FAM114A2 ERMP1 F2RL3 STXBP5 MAP3K12 HNRNPC MATN4 MRE11 CLN3 RPP30 DPEP3 SPDL1 AMFR
TBL3 PLAA GCN1 PLBD2 RBM33 FARP2 PBX4 SH2D2A TRAPPC2 MICU2 CAPZA2 BTBD18 FERMT2 OR6X1 TMEM52 LPAR6 CLU SNORD19 TJP1 H2AC25 GSTA5 NOTCH4 CDC123 CEP120 SLC30A7
SECISBP2L RBM12B SCML2 DRC12 AIMP1 MPHOSPH6 EMC7 GAS5 RNF180 STARD4 SULT1A1 MYBPHL HORMAD2 B3GALNT2 ZCCHC7 KIF5A GRK4 C3 FABP7 SINHCAF HEATR6 RPL30 DLST LOC101929469 LHFPL5
SNORA20 DIXDC1 LRFN1 C11orf91 HELB CDK2 TMEM165 AMZ2 WDR18 TTC36 KIF23 RASSF2 LTBP2 ADCK2 RORB CCNK SLC22A5 DUSP13B CD48 PTGES2 AMMECR1L NOCT MCOLN1 TEX2 STKLD1
TUBD1 TEX261 TRIM45 SNORA78 ABHD12B CERS3 DCAF7 RNASEH2B ERICH6 USP47 FEZ2 RFX5 MYCBP2 NKIRAS2 DIRAS1 MIR499A CTNND1 ETV5 GNG8 USE1 KASH5 DHX57 EAF2 KICS2 SNAPC4
LY6G5B STRIP2 TUBGCP6 INTS10 S100A1 TTC17 KLHL33 GATD1 MDC1 MUS81 RNFT2 RNASE13 SEMA3A C8orf58 ING3 IPO11 UBXN6 SOCS2 TMTC2 TENT5B CYBC1 XYLT2 HVCN1 KIF21B COL6A2
ST6GALNAC1 SNAPC2 RGL1 NR3C1 SLTM WDR12 CDC20 PARP11 MAST2 ITGB5 MRPL41 HIVEP3 SYPL1 GEMIN7 EIF4A3 WDFY2 ZNF277 CHRNA5 CEBPB HYCC2 RABEP1 SRRM1 MTG2 SLC35A5 KLHL5
TEKT5 CFDP1 MED18 CYP1A2 OSGIN1 STEEP1 SLC37A3 HSH2D NPAT SOX10 TMEM106C PIM2 COL1A2 RIPPLY1 SGSM3 NOP10 KCNK7 PTRHD1 MSMB PRIM1 PIK3R6 PIGG CDC50A SLC30A1 GP6
RNF146 NREP DNAJC30 PAM16 TSGA13 FGF10 TBCCD1 IPO8 NFU1 E2F4 WDR64 AJUBA UHMK1 CUL7 OOSP1 TSTD2 TMBIM4 RELCH AHCYL1 POC1A MTCH2 TFR2 MPG GLYCTK MMP9
E2F2 NIBAN2 FAM241A YEATS4 CPNE3 EPCIP MFAP5 LNX1 NANOS1 EIF5A2 RPS24 UFD1 GPR84 AP1S2 MIR599 YPEL2 DOCK4 TSHR MRPS10 TOLLIP DUSP9 CHRNB2 DHX38 TFPI MARCKS
SMARCD3 PRR19 LOC102288414 CSTA BCLAF1 CNTD1 SPATA32 ATL2 KRTCAP2 MRPS24 MCRIP2 AMPD2 TXN PVR TMEM185A GATA3 NAA60 GOLM2 TSKS DGCR6 RPAP2 BTBD7 ODF1 CMPK1 PLAGL1
OR51D1 EGR1 ANAPC10 USHBP1 CERKL PIGH WASF1 ABHD4 MNT TMX2 ALDH1L2 SFRP4 PLCD4 TRIP13 FAM184B MPC1 USP11 MLLT10 RGS2 HDAC1 FBXW8 CCDC15 RUFY2 HS3ST6 RXYLT1
TRAPPC11 CAND2 GTF2A1 FMO5 NAA38 NME6 TRIM14 GNL1 PTGDR2 ARL11 EPN2 PROS1 RPL10 PAF1 XPC JAGN1 NDUFA3 MYO6 PLEKHM2 TCF7L2 COPZ2 SLC7A4 SOCS4 PPIB PRSS33
LYSMD3 CD99L2 DNTT MSANTD2 MIR2861 AZI2 DERL3 MLF2 C6orf62 RANBP3 WDHD1 POU5F1 GRAP SLC18A2 RIIAD1 ITPK1 MED28 ZNF383 WDR74 ZC3H12D DNAAF5 POLR3B EPB41L1 PCNX4 CEP44
RLN1 SYT3 NAT8 ARHGAP15 SUV39H2 GPR174 TTC19 TSPAN15 ART1 RALBP1 DMXL1 CD72 CARS1 CDC42SE2 IQCE DNM1L YIPF4 EBAG9 SETDB2 HAAO NGEF IER2 ABCC5 ZNF341 MGST3
NR0B2 AOX1 ARHGDIA CPD REPS1 ZSWIM4 ZBED5 SLF2 MRPL35 CRB1 HMCN1 PACRG LAX1 CHCHD1 AP5B1 ESPNL NCEH1 MAEA RAB11B UBN2 NPBWR1 WBP11 FGL2 TXNRD1 APH1A
SRP72 AP1S3 PRRG2 EXOSC10 RWDD1 MX2 TACC2 GRB7 RAB14 MED12 LPCAT4 SURF1 CCT6B PTPRA NME7 PHKB MON1B NUP93 VPS26A RBM15 OMA1 RPS14 HOXD1 ITIH3 PAWR
WAC TAF12 CHKB IL1A TXN2 IPO5 PRODH DUSP23 TRIM58 OSGEPL1 CARD19 ACTR6 CHCHD6 PAX6 ACAT2 ANKLE1 CTH USP16 NCAPG NAGPA COMMD10 SNX21 NOL3 PRPF3 NDFIP2
HRH4 MUC13 SYT13 HDAC2 TXLNB CAMTA2 AMACR SLC39A2 APOF ZNF189 SPSB2 TMEM253 MANBA EIF3K MIR483 LRP2 ZC3H8 SPNS2 GCA GMNN NHLRC4 PARK7 TP53BP1 BMAL1 MTMR2
CMTM1 ECI2 SH3GLB1 SF3B5 GPT2 SLC25A30 GGACT MAP4K5 S100Z MAT2A UFC1 DCAF1 WDFY1 MTFP1 COMTD1 BLTP2 KCTD18 IDH3A NGDN UBQLN2 EEF1E1 OSBPL9 JPT2 MRPL32 PXMP2
FXYD4 MRPL10 SLC4A7 AGMO CALR3 SLC26A11 ELP2 ANO10 FUT2BP PHYHD1 SCLY METTL21C RASSF3 PPIA ZNHIT6 RNF19A HSDL2 ATP5MG RIPOR3 PDCD10 PAX9 PIWIL4 RNASE11 ATAD2B ZC3H7B
PATL2 SCD5 PLAAT3 KLHL36 VPS33A HECTD2 SPESP1 RBP7 MIR9-3 F10 FUT8 AEN ELAPOR1 CD300LG WDR37 SMPD2 ARFIP1 TPRKB NOL7 ACSL1 RABGAP1 PPP6R2 SV2A CLEC3B FYTTD1
C16orf46 MRTFA MED16 MFRP HIC2 PIERCE2 OVGP1 TRIM50 SKIL TRPM4 ATF1 GPRASP3 HECTD3 DNASE1L2 TMEM89 TCF23 LGR4 KATNA1 AKAP8 DGLUCY BLVRA ANAPC4 TADA3 KRTAP4-1 DNAJC17
TECPR2 NSUN3 C1orf146 TMEM258 SCAI AATF MPP1 MED27 GFM2 CYB5D2 MTFMT ZNF414 SLC37A2 CAPN7 SERP2 KAT14 PGM3 DCP1A SSPN MIR301A HPF1 RPL36AL SNRPG MED8 SLX4IP
STAMBP MFAP4 FAXC CHCT1 PDHB TMEM35B MAML1 ACADSB ERLIN1 ACACB MCPH1 SERPINE2 DSCC1 MRPS15 C1orf50 IL21R KCNIP1 DDX17 UVSSA NIPSNAP3B MCTP1 DNAI7 MGA ASCL2 EML2
BLOC1S6 C1orf53 LHB BLOC1S5 SMAD3 HAUS7 JMJD1C CLIC3 PPIF FKBP1A NANP UQCRB MAPK8 COA4 SEC14L5 RHO SOAT1 PFKL INPP5E RTN4 SIRT6 LIX1L EGLN1 DCP2 PGLS
LANCL1 PAIP2B UBA5 SUCLA2 CEACAM16 ARGLU1 ZNF598 TMEM25 LYZ TRNAU1AP GAL3ST3 ZMYND19 SSB GNPNAT1 ARG2 PIK3C3 USP40 SEMA4G CENPF CXCR1 PES1 NOXO1 SLC25A21 CASP3 PLPBP
MTMR9 CRYGA CNIH4 L3MBTL1 PTK7 SUMF2 RGS3 MRGPRG FUZ WDR36 C1orf56 L3MBTL2 THNSL1 IPO9 SIPA1L3 TMTC3 PRMT9 GPN1 SNX1 SLU7 ADPRHL1 CCDC134 TRIM54 DPH7 ZC2HC1C
PRICKLE3 TFDP2 ZMYND12 RAD51B LRRC2 SNAP29 EXOG NSUN4 STOML2 IRAK1 MIR31 GPHB5 GDF9 LIPH RENBP TRPM7 HOXB13 UPK3BL1 CZIB TTC5 TRRAP TMEM71 CDK10 NPM3 RHBG
TMEM182 CWC27 TGIF1 MPZL3 COMP TRMO SLC30A2 PARPBP CSNK2A2 UBQLN1 SLC51B SNTA1 DRC2 CLEC6A LOC100129361 HTR2B MFSD6 JUND KLHDC7B ZNF358 ZMYM1 IST1 FIBP PPDPF ABCA17P
SWSAP1 BRD10 CELF6 POLR1E OR10J3 SFRP5 TLDC2 TYW5 LETMD1 SKP1 HSD17B12 FAM171B SDHA ST18 CKAP2 C11orf42 DNAJB9 CDKL2 TNXB CCL27 ITSN1 CWC15 VHL TCTN1 AGFG2
ZMYND11 TWNK BNIP3L SNORD111 DDX59 SAMD8 WNT10B RBBP6 GNG3 GABBR1 RAB5C BLOC1S2 CRKL NSL1 CNNM2 SMPD5 DBT COPG1 ADAM2 CLTA TBKBP1 ASB15 C5orf63 TRERF1 FBXO41
MED26 ELOVL6 SLC13A4 FBXO28 ENSA MIR450B SERPINI1 ABL1 LAMTOR3 EXPH5 MKNK1 SLC38A2 PLEKHG3 HMGCL CELA2A AQP5 PCYOX1 CHLSN DNAJC16 ACACA UFL1 CD300LF C3orf52 ZNF791 RCBTB1
XPO4 MIR29A CPLANE1 MELTF ERGIC3 H2BC17 SNORD57 CD70 OR2C1 AQP12A ALAS2 MGAT2 ABHD14A MIRLET7D CDCA5 GMFB RASAL2 HSF1 SNRK FAM120B CCNT1 MILR1 CYBA NEK1 CLPP
POLR2F GDF15 ALG13 RPL35 USP28 AFF3 KIZ H3C7 XKR9 PRG2 TGM1 LGALS12 PYCARD HSPD1 IMMT PPM1F AZIN2 TIPIN APAF1 ZNF326 ZNF324 ASB14 ZNF622 TINAGL1 ADORA1
CENPM PDILT ABL2 SAA1 PCF11 RPS27 HAT1 TNFSF4 PGRMC1 UBE2D3 MAPKAP1 EFEMP2 PLD4 EFCAB3 PPM1M TYW1 CHMP5 DTYMK LRRN3 HCN3 PPIL4 ABHD12 KLHDC8A CHP1 DIO2
TMEM161B TOP2A CASC3 STK36 ERH PPP2R2A MIRLET7B CYSTM1 TUG1 TMEM263 DGUOK RECQL4 SYT12 MYBL1 TNRC6C WDR59 CMTM6 SCRT1 MRNIP RPP38 DOK2 PAQR6 MARK4 PDGFRB PPP1R16A
UTP4 ELL2 ULK2 PPCDC RPL35A BTG4 SMAD2 POU4F1 CUL9 ZFYVE16 MRM2 HSD11B2 RBM27 TCEAL1 ZNF24 NCALD CAMLG C10orf62 TMEM214 DHODH MBOAT4 MUC20 HAS1 PPP2R5D MATN3
TSC2 MATK PNISR KIAA1191 ACTG2 NXPH4 CLEC2L ZBTB45 TIPARP BAZ1B AGL CLIP2 PITPNC1 SYCP3 CCDC174 EPC2 FBXO7 LARGE2 SH3BP5 SLC2A5 HAGHL EFCAB10 SRSF7 CTBP2 ZNF253
CMC1 DOP1A MPC2 TNFRSF4 GNAS-AS1 MNMIP1 APBB1 PDP2 SLC26A2 IZUMO2 UBE2J1 BOD1 INPP5J C12orf71 PPEF2 TENT4B LMOD3 PIK3IP1 PISD ELOVL3 GZMB TATDN3 PDE6H LSM5 SCRT2
SLC24A1 GOSR2 RASAL1 CFAP210 GABARAPL1 UGT1A6 PLAC8 CD55 DNAJC8 DRG2 RMND1 POP4 PRDX5 ADORA3 SNORA61 C1QTNF2 OR2H2 ZMAT5 DBR1 NUP50 MMP20 ZCCHC3 LCAT SGSM2 FICD
BID KRT79 TLE6 ALG10B RBM48 AASDH GPN2 KCNA4 SLC36A1 PRSS46P ZNF583 HMOX2 KIF1B NECAP1 ATOSA MRPL11 TOE1 ECRG4 FIG4 AMPD1 ZNF821 ZNF280C CEP164 RUNDC3A IKBKE
GCK TRAF2 ILF3 CNPY3 IQGAP2 GFM1 HOGA1 OR5C1 PHF11 TAS1R2 TOGARAM1 PCDH7 PLEK2 MTX1 MKRN3 ZNF292 MCMDC2 SSMEM1 ZCCHC2 SDR39U1 TMEM141 WDTC1 ARPP19 NOM1 NUP43
RBM18 RFX2 RBM22 C1GALT1C1 MIER3 STK38L SBK3 KIAA0040 MIR378B MIR27A PKP2 BBS2 PREPL AIFM2 SLC38A3 ZFYVE19 PKD1L2 MRPS21 PM20D1 NBEAL1 MED14 HJV ZSCAN20 BTBD10 TMTC4
CD248 KRT74 HIPK4 TTC24 GPR157 AIFM1 SLC29A2 TNFSF10 TAF7 TLNRD1 PPIP5K1 WDR41 APOL2 PHF7 MIR3065 IFIT1 CSMD3 LIMD2 GPR176 ATP6V1G1 FBXO47 C9orf78 CCDC191 ISLR2 BRPF3
GMPPB GP1BA NPL PPRC1 SDCBP2 VCP IRGM FAM204A PLSCR2 SKIC8 KDR RWDD4 SLC1A4 UNC13B TPD52L2 DUS1L NACC1 THOC7 NECAB2 P4HTM SFR1 ROMO1 SOCS5 NAMPT OSTF1
ACAT1 PPME1 SLC75A1 ZWILCH PCYT1B MSLN FFAR4 PLA2G1B GDA GCSH TNF PLEKHA8 GRIPAP1 ARF5 MTHFD1 POU6F1 NAP1L4 PPP3R1 CIDEA NOS1AP RASIP1 IWS1 UBXN8 PAIP1 DDX10
MANBAL PRDM4 TNS1 SIAH2 MOV10 AMIGO3 SORT1 ZNF35 CNOT10 YWHAG MMS19 USP8 SPIN1 MRPL19 ZSCAN2 NAAA NGFR LCT MTERF3 ARHGAP17 GSTA4 H4C11 SPTB RASGEF1A PRSS8
PITPNM1 UGGT1 SLFN13 LASP1 PITX3 PPP1R8 TSC22D2 CLDN4 TBCK PIGO C6orf89 RAB21 MSMP AHCYL2 USP34 VPS18 KREMEN2 HSD17B8 OR4D2 TMEM41A RASL12 HIKESHI UBA2 TPT1 FGFBP3
ADGRG3 ERCC4 LOC728392 CEP95 METTL26 HAUS2 ORMDL3 TBC1D13 CEACAM3 ZNF705A CHMP3 FSCN2 GNA12 FKTN RNASE1 NR4A3 TRMT10B MED23 FHL1 GLOD5 NPM1 TDRD12 SLC17A8 STRAP TWF2
CCDC80 CDC14A S100A2 MAN1B1 EXTL1 XPO6 RPS6KC1 PDCD2L SHPRH SNORA68 CAPZA1 CTBS LRP10 NENF CSTF2T TIMM17B POLE C15orf40 ST6GALNAC3 HCAR1 PHLPP1 RFLNB SPTLC2 SENP2 SLC16A13
APH1B FBXO25 ADGRV1 ADAMTS1 KBTBD13 FAM32A SLC2A3 TSPAN4 AQP7 MTRFR ICAM5 COL20A1 GMCL1 LITAF NDUFS5 S100A13 PEA15 SLC20A2 TTLL11 MTIF2 SUCLG2 UBE2G1 KIF14 UQCC1 CHRNA9
MPZL2 PYROXD1 MAPDA PRKACB POLR3D SKAP1 EFCAB7 THSD4 HROB ITGB1 BCO2 EFCAB8 EIF2B3 PCDH1 MED13L ARK2N MYH7B TMEM109 CYP51A1 IMP3 MIR532 ITPRIPL1 GNPTG RNF43 RPS8
GOLIM4 RBBP9 SMIM8 BRAF SNHG12 HMOX1 SRP19 DHX33 CSGALNACT2 POLH NRBF2 OTUD4 SVIL MMADHC ZNF91 PABIR2 HSPB7 DERA RTCB AGAP3 SETX LOC648044 SNORD49B BLTP3B GCG
RWDD3 ST6GAL1 CATSPER1 DEXI WWP1 ATXN7L2 EHBP1 FETUB RPL15 FCRLA SH3BP5L CD3G TRAF1 CD180 FBXL16 CLDN14 MID1IP1 REXO4 EPC1 ZSCAN26 ATXN1L SLC19A1 CATSPERZ MIR762 VPS29
PTPN23 CTDSPL2 MOB4 NMD3 ZNF717 ZNF251 ANGPTL4 GCDH ZFTRAF1 POLR1HASP ARL5B ITGAV BIK IGIP NHP2 SQLE PDE4A TRAPPC9 TBK1 ZNF142 CSK TTC28 LIMS2 RASSF6 TIMELESS
MORN2 CHADL SNORA74A SNX19 ARL9 RNF138 CILP DHRS11 TAP2 MYBL2 RNF224 GINS3 SMARCC2 TARDBP DHRS7B RANBP2 B4GALNT2 TMEM184C SGK2 RAD51 DRC1 FGD2 ETFRF1 CPPED1 MRPL50
RXFP3 RDH16 PEX10 ACP7 RFT1 GLCE POLR2L EIF4G3 FANCG IFNGR1 OTX1 GSK3B IL6 FOLR1 SCAMP2 SNORD55 EXD1 ZNF442 HECW1 PCBD2 ZNF473 RCL1 DBI NDUFAF4 LSM12
NCOR1 ASIC1 SMPD3 SMURF2 PRSS38 ACY3 PGAP2 GINS4 UBE2H PJA2 TPP2 COL4A3 PON1 TSFM SCYL3 MYG1 MFNG MRPS34 GEMIN5 NOVA2 YIPF5 YJU2 SPATA4 FANCA ANGPT1
C2orf42 MADD RPS6KB1 WDR55 CUL4B GPX7 IBTK ADGRG7 EARS2 RPL23 H2BC26 KCTD2 SPTLC1 ETHE1 MARVELD2 SKIC3 TBX10 CBLIF ADAP1 RGS18 SLC33A1 PIGN SPARC H2BC1 AP3D1
ZBTB26 DOLPP1 CLK4 FLOT1 MVB12A ATP6V1F PITRM1 DCAF10 UNC119 RBM45 SCAPER PSMB1 ANKS1A DPYSL2 CXCL10 ACAD8 PPP1R11 DNAAF1 ADORA2B PLET1 ZMYND15 CFAP418 RELL1 FBXO4 CDK17
CATSPERT PRR13 WDR25 MUL1 SNED1 METRN C7orf57 COX15 LRRC52 CERT1 SELENOI SERP1 CNN1 SLC10A7 STX5 TNNC2 HACD1 SLC10A5 MIR103A2 PKP1 HAPLN3 CAPRIN1 DYNLRB1 SNRPA1 SEC14L4
SND1 FAM156A PIP4K2B WDR93 CCIN KIF17 P3H4 GEMIN6 SNAPC5 PCDHGB1 BAIAP3 PDE7B TDRD9 CIMAP2 H1-8 PIK3CG PRODH2 FXYD1 CCR4 TNIK SLC35F5 ENTPD8 ACSL4 SAXO4 USF3
SMPD4 TERF2IP IL11RA NRAS RPS4X SECTM1 PTCH1 SAP30L PNMA8A SVOP CD2AP INSL3 ZNF276 TICRR ROPN1L TNFRSF25 GPC4 MSRA FREM3 DCTN6 USP50 CREBBP SCGB1C1 EPHA1 PODXL2
ATP13A3 VPS39 DNAJC22 SPG21 CFC1 SERPINF2 PCCA NPR1 CFAP74 S100PBP SPECC1 VPS4B CDCA2 ACTL9 CD200R1 GLB1L2 PON2 SIGLEC1 ZDHHC13 GOLPH3L LEPROT IZUMO1 PNO1 NDUFS4 RNF141
OPRD1 HELT MLLT3 UBLCP1 HCLS1 EMSY SRC SNX16 PDXDC1 MAB21L2 ADAP2 GRK5 NFKBIL1 DCTN1 SMIM19 NOLC1 ZFP41 ATP8A1 TMEM80 LDHAL6B ARHGEF15 SLC40A1 PSORS1C2 SUGP2 CATSPERG
DPY19L4 PPP1R36 TFRC RNASEH1 IGFBP4 WDR31 ITIH5 CCM2L ASB7 SLC71A2 VAPB AGPAT2 CRIPT LRRC15 RWDD2A ATP6V1B2 CNP GTF2H2 CFAP69 DORIP1 LOC81691 NAV1 IFIH1 UBXN7 ECT2L
PDGFRA RPLP0 GRIFIN CLDN25 DTX1 GATB NAA11 FCRLB ZNF250 TIPE1 GPR68 TOR2A SERPINB6 CORO1C SCAF4 ZG16 ZMYM6 PRSS35 OXCT1 H3C4 SH2D1B GPR155 LRRC20 TTLL1 PUM3
HAVCR2 NFYB SESN3 NHSL1 GMIP ADD2 FNIP1 TOB2 RCSD1 AMN BRD7 HMX2 ITPKA EGR2 IRX5 PICK1 GPATCH11 NR6A1 GPX5 TDP1 SRRM2 GTF2F2 PIANP IQCF3 DHDDS
ICAM2 PLS1 INCA1 EVA1C OR2AT4 MON1A AKIRIN2 PLD6 TMEM248 HTR2A AMER3 SMCO2 USP1 PCTP GMPS DPYSL5 ISCU MYL7 LTF RAB15 NFRKB NNT ALKBH5 TAF6 DENND10
ANKRD35 SLC38A7 DMTN G3BP1 H3C2 NAA20 BRD9 TSLIG3C KMT5A SSTR3 MYL4 ASAH1 TGFB1I1 NKAPD1 SAT2 COPS3 TROAP FNTB RAB1B PEX11A FBXO24 MAP2K5 ARB2A FASTKD5 PRSS57
CRYZ MIR451A WWC2 BSPRY EXOC3 NUDT6 ZNF410 ADM2 SRSF1 DCXR ILRUN NKX2-3 LYPD8 RNF2 NAF1 CKLF TOMM34 AIRN GRWD1 BRIP1 MMRN2 OR52D1 GOLGA1 SLC30A6 REL
TLE4 SRXN1 ZNF266 SLC2A6 CCKAR PNPLA2 ARMCX5 LRRN4 RAB27B FRMD6 PDE6B TRIP4 ELMOD2 IFT70A MYO5A IL7 DCAF12 CHAC1 PPA2 PLCB3 SNX25 RTN2 CALHM1 OCLN NIPAL3
RHOT2 APMAP KCNJ12 TTI1 ZMYM2 POLG2 ACAP1 RAPGEF3 COMMD1 EIF5A ARHGEF9 TXNL1 KCNRG SLC27A1 RNF13 NUP35 RAP1GAP GDPD4 FLT4 SFT2D3 FAM131B PEMT SLFN12L H2AZ1 H1-4
DOK3 SETD3 ATXN7L3B NOP14 UNC13D ALAS1 SENP8 PTPN2 MKRN2OS LMOD1 ZMYM4 CETN3 MIMS2 CIMAP1A CHPT1 LPAR4 ODF2 SEPTIN9 DCLRE1B ABCC9 PPBP MOGAT2 MRRF ANXA6 CCDC182
CFAP68 TMEM221 HADHB METTL4 CMYA5 DRD4 ETNK2 PEX14 ADAM1B TNNT2 DAND5 VRTN ATE1 CNGB1 RAD52 BNIP5 IHO1 FAM216A IL27RA MTF1 SAR1A COQ10B TMF1 AARSD1 SAP25
AGO1 ELF4 CTNNA3 FABP12 LURAP1 C12orf57 ZBTB7A MISO1 SELPLG ZNF526 CHIC2 TENT5D TTBK2 VCAN SARM1 ZFR2 EML5 ATP1A3 NUBPL ANO9 FOXP4 LMBR1L PPP2R5C KLHL20 ALDH2
RIDA ARID3C LRRC57 LMAN2L SLC39A9 PRKD2 SAMHD1 ARF6 ZC3H15 LAMC2 PPP1R3F DDIT4 LYRM7 MAP3K20 SWAP70 DNAL4 ZNF512B MRPS35 KDM4D ZW10 SMN1 EPB42 CCT8 SPAG8 MRGPRE
ZNF672 ZNF7 ABHD13 BCAS2 TCIRG1 ZSCAN21 SAP30 PTGES CLPB NMNAT1 TCF25 NTAQ1 LPIN3 FTO TCF20 PRUNE2 DNAH8 TPPP GTF2E1 PGPEP1 SP4 TSG101 FASTKD2 CYTH4 OTOP2
CAND1 FAM222A NUP107 CFAP45 STK11IP SUFU ZBTB8B EIF2A GEM KANK3 EBI3 TOMM22 CHAF1B LRTOMT PLSCR5 NUP188 SPEF1 SEC23B CWF19L1 GPS1 PXMP4 MUC5B BLMH TMEM150B ZNF830
OGDH L3HYPDH INCENP ZNF319 PRDX1 HMGN2 TIMM9 UCHL3 GSDME PAFAH1B2 TMEM229B PRND AKTIP SDAD1 DHX58 RUNDC1 BUB3 C22orf23 PDIA2 RAD51AP1 FAN1 MRPL57 CIMAP1D PLA2G12A FABP9
ASNS WDR5 MRPL13 ASAH2 IARS2 GRAP2 MAMSTR BPIFC ZXDB MXD1 NPEPPS UQCC3 RIOX2 EPM2A TAF5 TTC14 MIP TPM1 NUP153 CCDC77 MAN2C1 ZFR COX6C NOS2 SSH2
THBS3 CLYBL ZNF565 SLC16A5 SLC39A13 CNRIP1 SNORC NLRC4 NQO1 GRIN2D SLC27A5 PLA2G6 TRMT6 CCR1 TSPYL3 ZFP64 DCP1B OSGIN2 PLPP2 ANKRD26 LIPA COPS6 PSMG1 CST9 STRIP1
MAD2L1BP SMG1 GCNT1 H4C2 TXNDC15 NBL1 PTP4A1 SLC9B1 SCAMP5 CBY1 TSLP LY96 PRDM15 GPR61 RTBDN GTF3C3 DDB2 GPR132 EIF2S2 RERE STAM TSLIG3B C9orf40 KRTAP10-4 CCDC62
ZNF667 TMEM39B UBE2D4 CREB3L1 SPEM2 SAMM50 ATP2B1 AIRIM MED6 DOLK ATP11C KCTD9 TTC9B ADAMTS13 DPP3 HLA-DOB NR4A2 CD164 MAP2K7 CNDP2 ABHD11 NEK7 TUBB2A TM9SF1 SUOX
ASF1B MRPL47 IQCH NEIL2 ZNF846 STX1B CAPN1 ATF7 CCNG1 ICA1L CLCC1 NTHL1 NEU2 KLHL6 PPP4R3A SHISA4 MORF4L1 PSMB6 PIERCE1 PRR3 NUP214 FGF21 LYG2 FANCL CYP4F2
MPP2 F2 SCARNA6 NMT2 MYO19 THPO BHLHA15 CPQ ZBTB4 COL5A1 MIR24-2 NATD1 CDKL5 RPAP1 PSTK PPM1G MADCAM1 TFCP2L1 ORC3 TGM7 COPB1 CPEB2 EIF4E RANBP9 ARHGEF4
SWT1 NKAIN4 CDH15 LTC4S PIGX SYNJ2 MEIS1 ZFP91 FAM163A SPMIP8 MIR140 TAAR1 CBR1 CCDC88A PFKFB4 ATP5PO TMCC3 SLC22A7 IL22RA1 IFT38 CLSPN MIR497 YBX3 JPT1 ELAC1

Set: H3K4me1_G1E-ER4_mm9_3
